GO term: L-selenocysteine biosynthetic process
Species: Macaca mulatta
Database: Gene Ontology annotations
Description: The chemical reactions and pathways resulting in the formation of L-selenocysteine, an essential component of glutathione peroxidase and some other proteins.
Identifier: GO:0016260
Synonyms: selenocysteine anabolism; selenocysteine biosynthesis; selenocysteine formation; selenocysteine synthesis
Parent terms: is a amino acid biosynthetic process; is a modified amino acid biosynthetic process; is a proteinogenic amino acid biosynthetic process
Aspect: biological process
Evidence codes: IBA biological aspect of ancestor; IEA electronic annotation

Genes annotated directly (1):
- SEPHS1 (selenophosphate synthetase 1): involved in, IBA; IEA
